GO term: oxaloacetate(2-) transmembrane transport
Species: Sus scrofa
Database: Gene Ontology annotations
Description: The directed movement of oxaloacetate(2-) across a membrane.
Identifier: GO:1902356
Parent terms: is a oxaloacetate transport; is a carboxylic acid transmembrane transport
Aspect: biological process
Evidence codes: IEA electronic annotation

Genes annotated directly (2):
- UCP2 (uncoupling protein 2): involved in, IEA
- SLC25A10 (solute carrier family 25 member 10): involved in, IEA
